Organism: Saccharomyces cerevisiae S288C
Source: Gene Ontology annotations
Aspect: biological process
Evidence codes: IMP mutant phenotype

Genes annotated directly (1):
- AZR1 (azole transporter): involved in, IMP PMID:11113970

Further genes annotated to more specific terms (10):
- AVT5 (amino acid transporter)
- AVT6 (aspartate/glutamate transporter)
- AVT1 (Avt1p)
- HIP1 (histidine permease)
- TPC1 (thiamine transporter TPC1)
- THI72 (thiamine transporter)
- NRT1 (nicotinamide riboside transporter)
- AVT7 (Avt7p)
- THI7 (thiamine transporter THI7)
- RTC2 (cationic amino acid transporter)

GO term: azole transmembrane transport
The directed movement of azoles, heterocyclic compounds found in many biologically important substances, across a lipid bilayer, across a membrane.
Identifier: GO:0045117
Parent terms: is a transmembrane transport; is a nitrogen compound transport
Child terms with annotated genes: thiamine transmembrane transport (2); L-histidine transmembrane transport (6); 5-amino-1-ribofuranosylimidazole-4-carboxamide transmembrane transport (3)
